Organism: Homo sapiens
Source: DisGeNET, all sources
Class: Disease or Syndrome

Score below 0.1, mostly text-mined (16):
TRIM63, FBXO32, HSPA4, PPARGC1A, PPARGC1B, AGTR1, ATF4, DMD, GTS, LIF, NOS1, PITX1, RBM3, TFAM, PHOX2B, HDAC4

Disease: Atrophy, Disuse
UMLS: C0264122
